Disease: Tatton-Brown-Rahman syndrome
Species: Xenopus tropicalis
Database: Alliance of Genome Resources disease annotations
Description: A syndromic intellectual disability characterized by tall stature, a distinctive facial appearance, and impaired intellectual development that has material basis in heterozygous mutation in the DNMT3A gene on chromosome 2p23.3.
Identifier: DOID:0112339
Synonyms: DNMT3A overgrowth syndrome; DOS; Tatton-Brown-Rahman overgrowth syndrome; TBRS
Parent terms: is a autosomal dominant disease; is a syndromic intellectual disability; is a syndrome; is a Gigantism; is a Growth Disorders
Evidence codes: IEA electronic annotation

Associated genes (1):
- dnmt3a (DNA (cytosine-5-)-methyltransferase 3 alpha): implicated via orthology, IEA based on DNMT3A (Hsa), Dnmt3a (Mmu)
